Curated Gene Ontology annotations of one organism
Evidence codes: EXP inferred from experiment

extracellular region (cellular component, GO:0005576)
- P0DX48 (U-limacoditoxin(13)-As11): located in, EXP PMID:37201876
- P0DX49 (U-limacoditoxin(13)-As54): located in, EXP PMID:37201876
- P0DX47 (U-limacoditoxin(13)-As2): located in, EXP PMID:37201876

Organism: Acharia stimulea
